oculodentodigital dysplasia
Homo sapiens, DISEASES (Jensen lab), knowledge channel; confidence from 1 to 5

A syndrome characterized by craniofacial, neurologic, limb and ocular abnormalities.

Identifier: DOID:0060291
Synonyms: oculo-dento-digital dysplasia; oculodentodigital syndrome; Oculo-Dento-Osseous Dysplasia; Oculodentoosseous Dysplasia; ODDD; ODD syndrome
Parent terms: is a syndactyly; is a syndrome; is a Congenital Foot Deformities; is a Eye Abnormalities; is a Craniofacial Abnormalities; is a Tooth Abnormalities

Genes annotated directly (1):
- GJA1 (gap junction protein alpha 1): confidence 5, MedlinePlus
